Organism: Escherichia coli K-12
Source: Gene Ontology annotations
Aspect: molecular function
Evidence codes: IDA direct assay; IEA electronic annotation

Genes annotated directly (3):
- yeaW (carnitine monooxygenase subunit YeaW): enables, IEA
- yeaX (carnitine monooxygenase subunit YeaX): enables, IEA
- epmC (EF-P-Lys34 hydroxylase): enables, IDA PMID:22706199

Further genes annotated to more specific terms (4):
mhpA, paaA, ubiH, ubiI

GO term: oxidoreductase activity, acting on paired donors, with incorporation or reduction of molecular oxygen, NAD(P)H as one donor, and incorporation of one atom of oxygen
Catalysis of an oxidation-reduction (redox) reaction in which hydrogen or electrons are transferred from NADH or NADPH and one other donor, and one atom of oxygen is incorporated into one donor.
Identifier: GO:0016709
Parent terms: is a monooxygenase activity; is a oxidoreductase activity, acting on paired donors, with incorporation or reduction of molecular oxygen
Child terms with annotated genes: 2-octaprenyl-6-methoxyphenol hydroxylase activity (1); 3-(3-hydroxyphenyl)propionate hydroxylase activity (1); 2-polyprenylphenol 6-hydroxylase activity (1); phenylacetyl-CoA 1,2-epoxidase activity (1)
